Human papillomavirus type 53: curated Gene Ontology annotations
Source: UniProt-GOA
Evidence codes: ISS sequence or structural similarity

host cell nucleus (cellular component, GO:0042025)
- E1 (Replication protein E1): located in, ISS

3'-5' DNA helicase activity (molecular function, GO:0043138)
- E1: enables, ISS

ATP hydrolysis activity (molecular function, GO:0016887)
- E1: enables, ISS
